NCIH520_LUNG
Homo sapiens, Harmonizome dataset CCLE Cell Line Proteomics

Lung Squamous Cell Carcinoma cell line (Cancer Cell Line Encyclopedia)

Link: https://depmap.org/portal/cell_line/NCIH520_LUNG
Set type: cell line
Association: gene-cell line associations by differential expression of genes across cell lines
Measurement: protein expression by mass spectrometry

Genes (339):
COMMD3, FREM2, PDXK, CHMP3, DDX60L, CRYL1, BCL9L, KIF1B, GALT, ZNF446, PDP2, ESS2, DDA1, LRRC42, LARP4, VWA1, NCOA3, NBR1, LRRC40, AXL, GPHN, CDS1, STAT6, UGCG, TRIM4,
ASH1L, MGLL, TAGLN3, RBMS3, ZFP36L2, TDRD7, ANKRD11, GPAM, KIF1C, TMEM33, MAZ, USP4, TUBGCP2, PCSK9, NAA50, PPP1R9B, PLCD1, ARID5B, JCAD, CNTN1, CARD11, GARS1, KRT18, CDC42, RPS6KA5,
AP4B1, GOLIM4, SSU72, EXOSC6, CPPED1, RPAIN, CAPN5, TELO2, FHIT, SMCR8, RDH10, UBE2S, CHAF1B, PPP1R12C, TMED5, DYNLT1, VDAC1, CCN1, RAB4B, METTL1, CFB, WDR3, MLEC, NOS1AP, ZNF451,
TAF9, CIP2A, GALNS, ZFAND5, SCN11A, MTNAP1, NOL12, DYNLL1, ZCCHC8, XPO4, SRSF1, MEF2D, CENPM, FHL3, NUF2, ANAPC16, PITRM1, BCORL1, ZNF787, EXD2, TBCB, NDUFC1, ANXA9, ACBD5, CORO1C,
HNRNPA3, SELENON, APLP2, IFIT2, PNKD, HSD17B12, NBEA, PSEN2, CFDP1, FYCO1, POLA1, VIM, ZFTRAF1, GPATCH2, MAST4, PMPCA, EIF4ENIF1, OGFOD1, TNRC6B, CUL1, SCFD1, LSAMP, CDK9, HSF1, RELA,
ARHGAP21, TTC5, ITGA1, GPS2, KIAA1143, CLIP1, PIK3AP1, LIN52, TRAPPC2L, TSC1, LGALS9C, PELO, HOOK2, UBE2G2, SNX33, NDC80, FAM8A1, GAPDH, VPS28, TLR3, CASP2, LUZP1, ANKLE2, MTSS2, SCAF8,
PAIP1, TRIM11, PPP6R2, SSNA1, DYNC1H1, PAM, ASPH, PLEKHF2, SEC63, AHSG, CD74, UBE2K, A2M, GPX8, RIC8A, UBE2D2, NCOR2, HLA-E, TRIOBP, LOXL2, MPZL1, SSH1, AK2, GOLGA4, GTPBP2,
GMEB1, PSMD7, SRI, PRPF8, METTL18, RANBP9, PES1, DDX3Y, FAM114A1, ADSS2, AHCYL1, TRO, BCAS2, H4C1, HOXB9, DPYSL5, IQGAP3, EIF1AX, CSTA, C3orf38, L3MBTL2, BCAR1, LIMD1, COG5, PDE4DIP,
IGBP1, CBL, URI1, RPL10, SSBP1, ARL3, SLC2A8, MAP3K7, VPS29, SIKE1, PEX5, RASA2, TRIP12, RHOT2, LCP1, POLE3, ARMC6, CALCOCO2, UBE2G1, KIN, KDM1A, COBLL1, CXorf38, TPM1, RUVBL2,
ZFAND1, MPST, KIF15, PRPF3, TFB1M, RBM47, PDLIM3, HAUS5, POP4, HSP90B2P, TMED4, TRIM21, H2BC1, AKT1, CTSS, LTA4H, POU2F1, LRP8, NEDD4, SNX4, MIB1, RBCK1, NR2F2, TRRAP, POLR3C,
RPL23A, VASP, ZNG1A, ETHE1, ELP6, AMACR, HABP4, APOA1, PTPN2, CAPN1, CDC73, MCM10, POLR1H, UNC119, BAG6, HSPBP1, MOCOS, PPIL2, DENND4C, PAPOLA, ANKZF1, RAPGEF6, NCAPH, TTC21B, RABL6,
TRAPPC10, GET3, EIPR1, TRIM65, MAPK6, BMP1, MGME1, SYF2, BRCA1, AGO1, RBM3, NARS2, ILF2, MRPS23, SOD2, DMTN, MAP1LC3B2, SFXN2, ITGA5, RAB33A, CAPNS1, MORF4L2, ASXL3, EPRS1, ARHGAP42,
PCDH7, BLVRB, FLNA, KPNA4, GULP1, BTF3, MIOS, CCDC91, WIPF1, MAP2K7, NEDD1, RFX7, SPP1, ZFYVE9, MBD1, DDHD1, IVL, UFD1, KIF18A, WRAP53, TNRC18P2, PRPF40B, ALAD, SGPL1, ARFRP1,
IGF1R, TWF2, AASDHPPT, KANK2, NDUFA9, PTGES3, SP2, ECI1, STX3, HNRNPUL2, KIF20A, RBBP8, THAP12, MNAT1
